Organism: Mus musculus
Source: Mouse Genome Informatics, Mammalian Phenotype annotations of single-gene genotypes

Genes whose perturbation gives this phenotype (2):
- Lhx3 (LIM homeobox protein 3): Lhx3<tm1(cre)Slp>/Lhx3<tm1(cre)Slp> PMID:16859901
- Irs2 (insulin receptor substrate 2): Irs2<tm1Mfw>/Irs2<tm1Mfw> PMID:11812758

Further genes annotated to more specific terms (1):
- Slc6a3 (solute carrier family 6 (neurotransmitter transporter, dopamine), member 3)

Phenotype: small pituitary intermediate lobe
reduced size of the thin boundary between the adenohypophysis and neurohypophysis of the pituitary that produces melanocyte stimulating hormone (MSH); this area is small or absent in mammalian adults
Identifier: MP:0008368
Synonyms: decreased pituitary intermediate lobe size; reduced pituitary intermediate lobe size
Parent terms: is a abnormal pituitary intermediate lobe morphology
Child terms with annotated genes: pituitary intermediate lobe hypoplasia (1)
